# PMC9013323-13577 2022 685 MOESM7 ESM.docx-5-FOXN3 FOXN3

Organism: Homo sapiens
Source: Enrichr library Rummagene transcription factors
Set type: gene sets mined from supplementary tables of open-access papers
Resource: https://rummagene.com/

Genes (57):
ATXN3 UACA HERC1 PEAK1 PPIP5K1 ANXA2P2 GSKIP NEO1 FBXL16 UNKL CEP170B CALML4 GPR137C MGA RORA SYNE2 SEMA6D ONECUT1 RTRAF ZC3H14 CCNDBP1 FRMD6 SCFD1 SNAP23 MAP1A
TRPM7 PIF1 CCDC88C AQR ADAM10 INO80 RCOR1 ASB7 PRTG ARID3B CHSY1 TTBK2 RNF111 EHD4 POLG TOGARAM1 FOXG1 SLTM TLNRD1 PPM1A UBR1 USP8 MYO5A ADPGK KLF13
FBXO22 ARID4A EIF5 NAA30 ANXA2 NEDD4 AP4E1

Study: PMC9013323
